Ino80 complex
Candida albicans SC5314, Gene Ontology annotations

A multisubunit protein complex that contains the Ino80p ATPase; exhibits chromatin remodeling activity.

Identifier: GO:0031011
Synonyms: INO80 chromatin remodeling complex
Parent terms: is a INO80-type complex; part of nuclear chromosome
Aspect: cellular component
Evidence codes: IBA biological aspect of ancestor; IDA direct assay; IEA electronic annotation

Genes annotated directly (3):
- CAALFM_C102940CA (uncharacterized protein): part of, IEA; IBA
- HTA3 (histone H2AZ): part of, IEA
- INO80: part of, IDA PMID:35713098; IBA

Genes annotated directly: part of, IBA (8):
ARP8 RVB1 CAALFM_C203900CA CAALFM_C406450WA TAF14 RVB2 CAALFM_C208720WA ARP5
